Organism: Homo sapiens
Source: Harmonizome dataset DisGeNET Gene-Disease Associations
Set type: disease
Association: gene-disease associations curated from genetic association studies
Measurement: genetic association by data aggregation from genome-wide association and other genetic association studies

Genes (47):
ACE, ANGPTL4, APOE, ARHGEF18, AZIN2, CAT, CCL2, CRB1, CXCL8, ETV5, FGF1, FOXP3, GADL1, GPR55, GSS, HLA-A, IFNA1, IFNA13, IFNA2, IL10, IL1B, IL6, IL6R, IRF5, LUC7L3,
MFRP, MMP9, MTMR11, MYO7A, NDP, NOD2, NOS3, NPVF, NR2E3, NR3C2, OAT, PDE6G, PLXNA2, PRPH2, RDH5, RHO, RIMS1, RLBP1, ROM1, STAT3, TYR, VEGFA

Gene set: Macular Edema, Cystoid
Link: https://www.disgenet.org/browser/0/1/0/C0024440
